GO term: oxidoreductase activity, acting on single donors with incorporation of molecular oxygen
Species: Danio rerio
Database: Gene Ontology annotations
Description: Catalysis of an oxidation-reduction (redox) reaction in which hydrogen or electrons are transferred from one donor, and molecular oxygen is incorporated into a donor.
Identifier: GO:0016701
Parent terms: is a oxidoreductase activity
Child terms with annotated genes: oxidoreductase activity, acting on single donors with incorporation of molecular oxygen, incorporation of two atoms of oxygen (19); inositol oxygenase activity (1)
Aspect: molecular function
Evidence codes: IEA electronic annotation

Genes annotated directly (1):
- hpda (4-hydroxyphenylpyruvate dioxygenase a): enables, IEA

Further genes annotated to more specific terms (19):
- adi1 (acireductone dioxygenase 1)
- adob (2-aminoethanethiol dioxygenase b)
- alox5a (arachidonate 5-lipoxygenase a)
- alox5b.1 (arachidonate 5-lipoxygenase b, tandem duplicate 1)
- alox5b.2 (arachidonate 5-lipoxygenase b, tandem duplicate 2)
- bco1 (beta-carotene oxygenase 1)
- bco1l (beta-carotene oxygenase 1, like)
- bco2a (beta-carotene oxygenase 2a)
- cdo1 (cysteine dioxygenase, type I)
- haao (3-hydroxyanthranilate 3,4-dioxygenase)
- miox (myo-inositol oxygenase)
- pir (pirin)
- rpe65a (retinoid isomerohydrolase RPE65 a)
- rpe65b (retinoid isomerohydrolase RPE65 b)
- rpe65c (retinoid isomerohydrolase RPE65 c)
- si:dkey-17e16.9 (si:dkey-17e16.9)
- tdo2a (tryptophan 2,3-dioxygenase a)
- tdo2b (tryptophan 2,3-dioxygenase b)
- zgc:152891 (zgc:152891)
